# HP_CHRONIC_CONSTIPATION

Organism: Homo sapiens
Source: MSigDB 2026.2.Hs, Human Phenotype Ontology

Chronic constipation. Constipation for longer than three months with fewer than 3 bowel movements per week, straining, lumpy or hard stools, and a sensation of anorectal obstruction or incomplete defecation. [https://orcid.org/0000-0001-5208-3432]

Members (140):
CAMK2B GIGYF2 OPA1 NPAP1 DNAJC13 AFG2A PWAR1 SGSM3 USP7 MARS2 MLXIPL SMO HNRNPH2 TM2D3 SETD1A PWRN1 H3-3B ARSB PACSIN3 CRNKL1 CCT3 NAA80 COL1A1 PPP1R21 LRRK2
TMCO1 ABL1 TBCD AFF3 VPS35 HERC2 HS2ST1 MADD KMT5B PPP1CB ERBB2 ITPR3 RNU6ATAC SLC12A2 ZNF292 SH2B1 TANC2 EP300 LMNB2 AMOTL1 SPINK5 MYH11 DDOST ELF4 UBE2A
EIF4G1 MARK2 NGLY1 SNORD115-1 CREBBP PRKG2 PCGF2 TRA2B HIVEP2 POU4F1 PHOX2B MECP2 DOT1L POGZ FBXO28 PPP2R1A SPART TFE3 UFC1 TCEAL1 EIF5A RAI1 SNORD116-1 BAIAP2 CTCF
OTUD6B KLHL20 FAR1 BICRA ODC1 RORA TNFRSF1A MLYCD RTN2 GATAD2B SLC32A1 H3-3A WASF1 GNB2 MAGEL2 NSD2 MED13 COL5A1 TRIO SEC61A1 PLCB4 SUPT16H TRIM8 MKRN3 ASH1L
SLC25A36 PSMB8 MOGS MYO1H LRRC7 MNX1 ADAT3 UGP2 B2M FGF12 LBX1 LMNB1 COL5A2 H1-4 SNCA ELN MSL3 SLC38A3 GTF3C3 CAMTA1 ARID2 GBA1 H4C5 ADNP IGBP1
UPF3B GRIA1 CILK1 PPP2R5C PAK2 PPFIA3 EHMT1 IPO8 SPOP MEFV SOX17 TAOK1 DCPS USP9X FEM1B

Exact source: HP:0012450
